Curated Gene Ontology annotations of one organism
Evidence codes: ISS sequence or structural similarity

mitochondrial inner membrane (cellular component, GO:0005743)
- MT-CYB (Cytochrome b): located in, ISS

plasma membrane (cellular component, GO:0005886)
- MC1R (Melanocyte-stimulating hormone receptor): located in, ISS

Organism: Saguinus midas
